GO term: quiescent center organization
Species: Arabidopsis thaliana
Database: Gene Ontology annotations
Description: The process that contributes to the act of creating the structural organization of the quiescent center. This process pertains to the physical shaping of a rudimentary structure.
Identifier: GO:1904961
Synonyms: quiescent center structural organization
Parent terms: is a anatomical structure arrangement
Aspect: biological process
Evidence codes: IMP mutant phenotype

Genes annotated directly (4):
- DFB (DHFS-FPGS homolog B): acts upstream of or within, IMP PMID:21233333
- BES1 (Brassinosteroid signaling positive regulator (BZR1) family protein): involved in, IMP PMID:24981610
- MYB56 (myb domain protein 56): involved in, IMP PMID:24981610
- ATX1: involved in, IMP PMID:25205583
